Organism: Homo sapiens
Source: Enrichr library HuBMAP ASCTplusB augmented 2022
Set type: marker genes of a cell type
Resource: https://hubmapconsortium.github.io/ccf-asct-reporter/

Genes (103):
AC013461.1 ACACB ADAMTS1 ADGRV1 ALDH6A1 ANXA4 AOPEP APC ARHGAP10 ARHGAP29 ARHGAP32 ARHGAP5 ARMH4 ASH1L ATL3 BBS2 C1S CALCOCO2 CARD6 CARF CAV2 CD109 CFAP263 CIPC COBLL1
CPPED1 CPQ DLC1 DMXL2 DNAH7 DTNA EFR3B ELL2 EOGT ETS1 FAM135A FZD4 GAN HEG1 HGF HMBOX1 IL1R1 ITGA1 ITGB8 KANK1 KANK2 KIF13A KIF1B KLHL24 LPP
MDFIC MRTFB MSRB3 MYLK MYO9A MYORG NCOA1 NR3C1 OSMR OTUD7B PAPSS2 PARP14 PDE4DIP PDE5A PDLIM5 PFKFB2 PHACTR2 PHLDB2 PITPNC1 PLEKHM3 PPIL6 RALGAPA1 RBM43 RBMS2 RBSN
S1PR3 SAMD8 SECISBP2L SESN3 SFXN5 SGMS2 SLC15A2 SLFN5 SLMAP SNTB2 SPECC1 STON2 SUGT1 SYTL4 TANC2 TGFBR3 TLN2 TOGARAM1 TRAF3IP2 TULP4 UACA USP53 USP54 VPS13D WDFY3
WDR7 ZBTB44 ZNF652

Gene list: Inh L5-6 SST DNAJC14 - Brain
